Phenotype: asymmetric costovertebral joints
Species: Mus musculus
Database: Mouse Genome Informatics, Mammalian Phenotype annotations of single-gene genotypes
Description: loss of bilateral symmetry in rib attachments to the vertebral column
Identifier: MP:0008147
Synonyms: asymmetric rib-vertebral column attachment
Parent terms: is a asymmetric rib joints; is a abnormal costovertebral joint morphology

Genes whose perturbation gives this phenotype (1):
- Uncx (UNC homeobox): Uncx<tm1Akis>/Uncx<tm1Akis> PMID:10804169
